Organism: Homo sapiens
Source: miEAA, miRTarBase mature

microRNAs (26):
- hsa-miR-27b-3p
- hsa-miR-6850-3p
- hsa-miR-452-5p
- hsa-miR-4676-3p
- hsa-miR-222-5p
- hsa-miR-30e-3p
- hsa-miR-1208
- hsa-miR-27a-3p
- hsa-miR-6807-5p
- hsa-miR-513a-5p
- hsa-miR-216b-3p
- hsa-miR-5003-3p
- hsa-miR-944
- hsa-miR-377-3p
- hsa-miR-3681-3p
- hsa-miR-552-3p
- hsa-miR-892c-3p
- hsa-miR-30d-3p
- hsa-miR-216a-3p
- hsa-miR-128-3p
- hsa-miR-7151-3p
- hsa-miR-6872-3p
- hsa-miR-6504-3p
- hsa-miR-545-5p
- hsa-miR-3934-5p
- hsa-miR-30a-3p

microRNA set: ADORA2B
